MP:0001008 abnormal sympathetic ganglion morphology
Mus musculus, Enrichr library MGI Mammalian Phenotype 2017

Set type: genes associated with a phenotype

Genes (12):
- Alk (anaplastic lymphoma kinase)
- Artn (artemin)
- Ascl1 (achaete-scute family bHLH transcription factor 1)
- Erbb2 (erb-b2 receptor tyrosine kinase 2)
- Erbb3 (erb-b2 receptor tyrosine kinase 3)
- Gfra3 (glial cell line derived neurotrophic factor family receptor alpha 3)
- Nrg1 (neuregulin 1)
- Ntrk1 (neurotrophic tyrosine kinase, receptor, type 1)
- Phox2b (paired-like homeobox 2b)
- Ret (ret proto-oncogene)
- Sox10 (SRY (sex determining region Y)-box 10)
- Sox11 (SRY (sex determining region Y)-box 11)
